# oxidoreductase activity, acting on the CH-OH group of donors, NAD or NADP as acceptor

Organism: Candida albicans SC5314
Source: Gene Ontology annotations
Aspect: molecular function
Evidence codes: IBA biological aspect of ancestor; IDA direct assay; IEA electronic annotation

Catalysis of an oxidation-reduction (redox) reaction in which a CH-OH group acts as a hydrogen or electron donor and reduces NAD+ or NADP.

Genes annotated directly (1):
- GRP2 (Grp2p): enables, IDA PMID:29017767; IBA

Genes annotated directly: enables, IEA (19):
- IDP2 (isocitrate dehydrogenase (NADP(+)))
- CAALFM_C602480WA (NADP-dependent alcohol dehydrogenase)
- IFM3 (Ifm3p)
- IDP1 (isocitrate dehydrogenase (NADP(+)))
- IDH1 (isocitrate dehydrogenase (NAD(+)))
- GOR1 (glyoxylate reductase)
- MDH1 (malate dehydrogenase)
- MAE1 (malate dehydrogenase (oxaloacetate-decarboxylating))
- MDH1-1 (malate dehydrogenase)
- CAALFM_C201630WA (uncharacterized protein)
- CAALFM_C210070WA (uncharacterized protein)
- CAALFM_C208850CA (uncharacterized protein)
- MDH1-3 (malate dehydrogenase)
- FDH1 (formate dehydrogenase (NAD+))
- GPD1 (glycerol-3-phosphate dehydrogenase (NAD(+)))
- CAALFM_C503770CA (uncharacterized protein)
- GPD2 (Gpd2p)
- SER33 (phosphoglycerate dehydrogenase)
- XYL2 (L-iditol 2-dehydrogenase)

Genes annotated directly: enables, IBA (13):
GRE2, CAALFM_C603240WA, CAALFM_C701050WA, GRP1, ADH4, CAALFM_CR01810CA, CAALFM_C400610WA, CAALFM_C702130WA, CAALFM_CR00710CA, ARD, CAALFM_C206710WA, CAALFM_C603880WA, CAALFM_C205560WA

Further genes annotated to more specific terms (44):
ADH1, ADH2, ARA1, ARO1, AYR1, AYR2, CAALFM_C100630WA, CAALFM_C105990CA, CAALFM_C114430CA, CAALFM_C206890CA, CAALFM_C304350CA, CAALFM_C306860CA, CAALFM_C307330WA, CAALFM_C400380WA, CAALFM_C405390WA, CAALFM_C505140WA, CAALFM_C703350CA, CAALFM_CR09100CA, CSH1, DLD1, DLD2, ERG26, ERG27, FDH3, FOX2,
GCY1, GND1, GRE3, HIS4, HMG1, HOM6, HPD1, IDH2, IFD6, IFE1, IFE2, ILV5, IMH3, KSR1, LEU2, LPG20, LYS12, SOU1, ZWF1

Identifier: GO:0016616
Parent terms: is a oxidoreductase activity, acting on CH-OH group of donors
Child terms with annotated genes: acylglycerone-phosphate reductase (NADP+) activity (3); (R,R)-butanediol dehydrogenase activity (2); (3S)-3-hydroxyacyl-CoA dehydrogenase (NAD+) activity (1); 3-isopropylmalate dehydrogenase activity (1); IMP dehydrogenase activity (1); glucose-6-phosphate dehydrogenase activity (1); histidinol dehydrogenase activity (1); homoserine dehydrogenase activity (1); hydroxymethylglutaryl-CoA reductase (NADPH) activity (1); isocitrate dehydrogenase [NAD(P)+] activity (4); ketol-acid reductoisomerase activity (1); malate dehydrogenase (decarboxylating) (NAD+) activity (1); phosphogluconate dehydrogenase (decarboxylating) activity (1); shikimate 3-dehydrogenase (NADP+) activity (1); 3-hydroxyisobutyrate dehydrogenase activity (1); 2-dehydropantoate 2-reductase activity (2); hydroxypyruvate reductase [NAD(P)H] activity (5); alcohol dehydrogenase [NAD(P)+] activity (17); methylglyoxal reductase (NADH) activity (1); L-malate dehydrogenase (NAD+) activity (3); sorbose reductase activity (1); steroid dehydrogenase activity, acting on the CH-OH group of donors, NAD or NADP as acceptor (2); D-arabinose 1-dehydrogenase [NAD(P)+] activity (2); D-xylulose reductase activity (1); L-arabinitol 2-dehydrogenase activity (1); indole-3-acetaldehyde reductase (NADPH) activity (1); homoisocitrate dehydrogenase activity (1); 3-dehydrosphinganine reductase activity (1); 3-hydroxypropionate dehydrogenase (NAD+) activity (1); glycerol-3-phosphate dehydrogenase [NAD(P)+] activity (2); mannitol 2-dehydrogenase (NADP+) activity (1); S-(hydroxymethyl)glutathione dehydrogenase [NAD(P)+] activity (1); glyoxylate reductase activity (5); (2R)-2-hydroxyacid dehydrogenase (NAD+) activity (3)
